oxytocin receptor binding
Macaca mulatta, Gene Ontology annotations

Binding to an oxytocin receptor.

Identifier: GO:0031855
Parent terms: is a G protein-coupled receptor binding
Aspect: molecular function
Evidence codes: IBA biological aspect of ancestor

Genes annotated directly (1):
- OXT (oxytocin/neurophysin I prepropeptide): enables, IBA
